KRT13 (Homo sapiens): relations recorded in MSigDB transcription factor motif sets

KRT13 has its expression controlled by JUN; MAFG; MAZ; NFE2L1; PAX4; SRY; VDR.